double-stranded DNA helicase activity
Aspergillus nidulans FGSC A4, Gene Ontology annotations

Catalysis of the reaction: ATP + H2O = ADP + phosphate, in the presence of double-stranded DNA; drives the unwinding of a DNA helix.

Identifier: GO:0036121
Synonyms: double-stranded DNA-dependent ATP-dependent DNA helicase activity; double-stranded DNA-dependent ATPase activity; dsDNA-dependent ATP-dependent DNA helicase activity; dsDNA-dependent ATPase activity
Parent terms: is a DNA helicase activity
Aspect: molecular function
Evidence codes: IBA biological aspect of ancestor

Genes annotated directly (1):
- ANIA_06707 (double-stranded DNA-dependent ATPase): enables, IBA
